Phenotype: Self-biting
Species: Homo sapiens
Database: Human Phenotype Ontology gene annotations
Description: Habitual biting of one's own body.
Identifier: HP:0012169
Parent terms: is a Self-injurious behavior
Child terms with annotated genes: Nail-biting (5)

Genes with this phenotype in their diseases (9):
- ATP1A1 (ATPase Na+/K+ transporting subunit alpha 1): hypomagnesemia, seizures, and impaired intellectual development 2 (OMIM:618314, 1/3)
- CEP104 (centrosomal protein 104): autosomal recessive intellectual developmental disorder 77 (OMIM:619988, 1/4)
- DNM1L (dynamin 1L): encephalopathy, lethal, due to defective mitochondrial peroxisomal fission 1 (OMIM:614388, 1/1)
- FEM1B (fem-1 homolog B): neurodevelopmental disorder with behavioral, ear, and skeletal abnormalities (OMIM:621263, 1/1)
- FMR1 (fragile X messenger ribonucleoprotein 1): fragile X syndrome (OMIM:300624, 4/13)
- NEXMIF (neurite extension and migration factor): X-linked intellectual disability, Cantagrel type (OMIM:300912, 1/7)
- PIDD1 (p53-induced death domain protein 1): intellectual developmental disorder, autosomal recessive 75, with neuropsychiatric features and variant lissencephaly (OMIM:619827, 1/12)
- RNU4-2 (RNA, U4 small nuclear 2): neurodevelopmental disorder with hypotonia, brain anomalies, distinctive facies, and absent language (OMIM:620851, 11/48)
- SYT1 (synaptotagmin 1): Infantile hypotonia-oculomotor anomalies-hyperkinetic movements-developmental delay syndrome (ORPHA:522077, occasional)

Further genes annotated to more specific terms (4):
KICS2, NTRK1, RAI1, RFX7
